microRNA set: GO0043086 negative regulation of catalytic activity
Species: Rattus norvegicus
Database: miEAA, miRWalk GO mature

microRNAs (3):
rno-miR-34a-5p rno-miR-322-5p rno-miR-21-5p
